# nucleobase-containing compound metabolic process

Organism: Candida dubliniensis CD36
Source: Gene Ontology annotations
Aspect: biological process
Further genes annotated only to more specific terms: 511
Evidence codes: IEA electronic annotation

Any cellular metabolic process involving nucleobases, nucleosides, nucleotides and nucleic acids.

Genes annotated directly: acts upstream of or within, IEA (8):
- ADK1 (adenylate kinase)
- CD36_16120 (uncharacterized protein)
- CD36_70270 (adenylate kinase)
- PNP1 (purine-nucleoside phosphorylase)
- RAD3 (TFIIH/NER complex ATP-dependent 5'-3' DNA helicase subunit)
- RAT1 (ssRNA exonuclease)
- RRP6 (exosome component 3'-5' exonuclease)
- SPT6 (chromatin-remodeling histone chaperone)

Identifier: GO:0006139
Synonyms: cellular nucleobase, nucleoside, nucleotide and nucleic acid metabolic process; cellular nucleobase, nucleoside, nucleotide and nucleic acid metabolism; nucleobase, nucleoside, nucleotide and nucleic acid metabolism
Parent terms: is a primary metabolic process
Child terms with annotated genes: nucleobase-containing compound biosynthetic process (280); nucleobase-containing compound catabolic process (32); nucleobase-containing small molecule metabolic process (78); nucleic acid metabolic process (439)
